Gene set: GALNTL4
Species: Homo sapiens
Database: Enrichr library BioPlex 2017
Set type: proteins that physically interact with the named protein or belong to its complex
Resource: http://bioplex.hms.harvard.edu/

Genes (12):
- LYZL1 (lysozyme like 1)
- TMEM25 (transmembrane protein 25)
- ST8SIA4 (ST8 alpha-N-acetyl-neuraminide alpha-2,8-sialyltransferase 4)
- CRIPTO (cripto, EGF-CFC family member)
- PTCH1 (patched 1)
- IDS (iduronate 2-sulfatase)
- AVP (arginine vasopressin)
- PTPRK (protein tyrosine phosphatase receptor type K)
- LYZL2 (lysozyme like 2)
- TAFAZZIN (tafazzin, phospholipid-lysophospholipid transacylase)
- SLAMF1 (signaling lymphocytic activation molecule family member 1)
- OS9 (OS9 endoplasmic reticulum lectin)
